Organism: Homo sapiens
Source: Harmonizome dataset Rummagene Transcription Factor Associations 2026
Set type: transcription factor
Association: gene-transcription factor associations from automated text-mining of biomedical literature
Measurement: association by text-mining

Genes (10):
- MPG (N-methylpurine DNA glycosylase)
- ATM (ATM serine/threonine kinase)
- TGM2 (transglutaminase 2)
- QPCT (glutaminyl-peptide cyclotransferase)
- AGA (aspartylglucosaminidase)
- GAA (alpha glucosidase)
- GLS (glutaminase)
- TAT (tyrosine aminotransferase)
- GCA (grancalcin)
- SERPINA1 (serpin family A member 1)

Gene set: PMC12513643-ppat.1013560.s011.xlsx-E-MAXNS5-MAX-Unnamed_9_MAX
Study: PMC12513643
